Gene set: Myasthenias
Species: Homo sapiens
Database: Enrichr library DisGeNET
Set type: genes associated with a disease
Resource: https://www.disgenet.org

Genes (22):
GFPT1, ACADL, AGRN, PREPL, CASR, SCN4A, DOK7, CHRNG, ACHE, DPAGT1, LRP4, ALG2, COLQ, GNA11, CHRNE, RYR1, CCL21, ENOX1, CHRNA1, ACAD9, CHAT, CXCL10
